GO term: nucleosome disassembly
Species: Rattus norvegicus
Database: Gene Ontology annotations
Description: The controlled breakdown of nucleosomes, the beadlike structural units of eukaryotic chromatin composed of histones and DNA.
Identifier: GO:0006337
Parent terms: is a protein-DNA complex disassembly; is a nucleosome organization
Aspect: biological process
Evidence codes: IBA biological aspect of ancestor; IDA direct assay; IEA electronic annotation; ISO sequence orthology; ISS sequence or structural similarity

Genes annotated directly (8):
- Atad2 (ATPase family, AAA domain containing 2): involved in, IBA
- Atad2b (ATPase family, AAA domain containing 2B): involved in, IBA
- Grwd1 (glutamate-rich WD repeat containing 1): involved in, ISS; ISO
- H2bc1 (H2B clustered histone 1): involved in, ISS; IEA; ISO
- Mpo (myeloperoxidase): involved in, IEA; ISO
- Smarca4 (SWI/SNF related BAF chromatin remodeling complex subunit ATPase 4): involved in, IDA PMID:9001244
- Supt16h (SPT16 homolog, facilitates chromatin remodeling subunit): involved in, IEA; ISO
- Tnp1 (transition protein 1): involved in, ISS; IEA; ISO

Genes annotated directly: involved in, ISO (21):
H2ac1, H2ac10, H2ac12, H2ac18, H2ac20, H2ac21, H2ac23, H2ac25, H2ac4, H2aj, H2ax, Hist1h2ac, Hist1h2af, Hist1h2ah, Hist1h2ai, hist1h2ail2, Hist1h2al1, Hist1h2an, Hist2h2aa2, LOC100910554, Ssrp1
